DIDO1 (death inducer-obliterator 1)
Homo sapiens, TransmiR v3, ChIP-seq

Level 1: binding at a predicted promoter (10):
- hsa-mir-10401
- hsa-mir-12136
- hsa-mir-3648-1
- hsa-mir-3691
- hsa-mir-4508
- hsa-mir-564
- hsa-mir-5692c-2
- hsa-mir-6505
- hsa-mir-6724-1
- hsa-mir-6806

Level 2: binding at a promoter supported by high-throughput data (8):
hsa-mir-5697, hsa-mir-1285-1, hsa-mir-4727, hsa-mir-3192, hsa-mir-6873, hsa-mir-6878, hsa-mir-320b-2, hsa-mir-6834
